Gene set: kcnd2
Species: Homo sapiens
Database: Harmonizome dataset GeneRIF Biological Term Annotations
Description: potassium channel, voltage gated Shal related subfamily D, member 2. Voltage-gated potassium (Kv) channels represent the most complex class of voltage-gated ion channels from both functional and structural standpoints. Their diverse functions include regulating neurotransmitter release, heart rate, insulin secretion, neuronal excitability, epithelial electrolyte transport, smooth muscle contraction, and cell volume. Four sequence-related potassium channel genes - shaker, shaw, shab, and shal - have been identified in Drosophila, and each has been shown to have human homolog(s). This gene encodes a member of the potassium channel, voltage-gated, shal-related subfamily, members of which form voltage-activated A-type potassium ion channels and are prominent in the repolarization phase of the action potential. This member mediates a rapidly inactivating, A-type outward potassium current which is not under the control of the N terminus as it is in Shaker channels. [provided by RefSeq, Jul 2008] (NCBI Entrez Gene Database, 3751)
Set type: biological term
Association: gene-biological term associations from literature-supported statements describing functions of genes
Measurement: association by literature curation

Genes (2):
- KCND2 (potassium voltage-gated channel subfamily D member 2)
- KCND3 (potassium voltage-gated channel subfamily D member 3)
